Organism: Homo sapiens
Source: miEAA, miRTarBase mature

microRNAs (3):
- hsa-miR-126-3p
- hsa-miR-16-5p
- hsa-miR-335-5p

microRNA set: MERTK
